Set: 19356222-SuppTable6
Species: Homo sapiens
Database: Harmonizome dataset GeneSigDB Published Gene Signatures
Study: PMID:19356222
Link: http://genesigdb.org/genesigdb/signaturedetail.jsp?signatureId=19356222-SuppTable6
Set type: PubMedID
Association: gene-PubMedID associations by PubMedID of publication reporting gene signature
Measurement: association by data aggregation

Genes (17):
- TLR8 (toll like receptor 8)
- AHSG (alpha 2-HS glycoprotein)
- AREG (amphiregulin)
- ERG (ETS transcription factor ERG)
- VAV3 (vav guanine nucleotide exchange factor 3)
- NPR2 (natriuretic peptide receptor 2)
- SYTL3 (synaptotagmin like 3)
- RAMP3 (receptor activity modifying protein 3)
- SLCO2B1 (solute carrier organic anion transporter family member 2B1)
- ADAMTS1 (ADAM metallopeptidase with thrombospondin type 1 motif 1)
- PCDH18 (protocadherin 18)
- TRO (trophinin)
- TAFA2 (TAFA chemokine like family member 2)
- NDRG3 (NDRG family member 3)
- TGM4 (transglutaminase 4)
- CYP4F8 (cytochrome P450 family 4 subfamily F member 8)
- PROM2 (prominin 2)
